# regulation of purine nucleotide metabolic process

Organism: Homo sapiens
Source: Gene Ontology annotations
Aspect: biological process
Evidence codes: IBA biological aspect of ancestor; IEA electronic annotation; ISS sequence or structural similarity

Any process that modulates the frequency, rate or extent of purine nucleotide metabolic process.

Genes annotated directly (1):
- LACC1 (laccase domain multifunctional purine nucleosidase 1): involved in, ISS; IBA; IEA

Further genes annotated to more specific terms (86):
- ACMSD (aminocarboxymuconate semialdehyde decarboxylase)
- ACTN3 (actinin alpha 3)
- ADCY10 (adenylate cyclase 10)
- ALDOB (aldolase, fructose-bisphosphate B)
- ANTKMT (adenine nucleotide translocase lysine methyltransferase)
- APP (amyloid beta precursor protein)
- ARL2 (ARF like GTPase 2)
- ARNT (aryl hydrocarbon receptor nuclear translocator)
- ATP5IF1 (ATP synthase inhibitory factor subunit 1)
- ATPSCKMT (ATP synthase c subunit lysine N-methyltransferase)
- BEND3 (BEN domain containing 3)
- CBFA2T3 (CBFA2/RUNX1 partner transcriptional co-repressor 3)
- DNAJC30 (DnaJ heat shock protein family (Hsp40) member C30)
- DNM1L (dynamin 1L)
- EIF6 (eukaryotic translation initiation factor 6)
- ENO1 (enolase 1)
- EP300 (EP300 lysine acetyltransferase)
- FBP1 (fructose-bisphosphatase 1)
- FIS1 (fission, mitochondrial 1)
- FLCN (folliculin)
- GAPDHS (glyceraldehyde-3-phosphate dehydrogenase, spermatogenic)
- GCK (glucokinase)
- GCKR (glucokinase regulator)
- GIT1 (GIT ArfGAP 1)
- GUCA1A (guanylate cyclase activator 1A)
- H19 (H19 imprinted maternally expressed transcript)
- HDAC4 (histone deacetylase 4)
- HIF1A (hypoxia inducible factor 1 subunit alpha)
- HNF1A (HNF1 homeobox A)
- IFNG (interferon gamma)
- IGF1 (insulin like growth factor 1)
- IL4 (interleukin 4)
- INS (insulin)
- INSR (insulin receptor)
- JMJD8 (jumonji domain containing 8)
- MACROH2A1 (macroH2A.1 histone)
- MAP2K1 (mitogen-activated protein kinase kinase 1)
- ME1 (malic enzyme 1)
- ME2 (malic enzyme 2)
- MIR675 (microRNA 675)
- MLST8 (MTOR associated protein MLST8)
- MLXIPL (MLX interacting protein like)
- MTOR (mechanistic target of rapamycin kinase)
- NCOR1 (nuclear receptor corepressor 1)
- NDUFC2 (NADH:ubiquinone oxidoreductase subunit C2)
- NUPR1 (nuclear protein 1, transcriptional regulator)
- OGT (O-linked N-acetylglucosamine (GlcNAc) transferase)
- P2RX7 (purinergic receptor P2X 7)
- PARP1 (poly(ADP-ribose) polymerase 1)
- PFKFB1 (6-phosphofructo-2-kinase/fructose-2,6-biphosphatase 1)
- PFKFB2 (6-phosphofructo-2-kinase/fructose-2,6-biphosphatase 2)
- PFKFB3 (6-phosphofructo-2-kinase/fructose-2,6-biphosphatase 3)
- PFKFB4 (6-phosphofructo-2-kinase/fructose-2,6-biphosphatase 4)
- PID1 (phosphotyrosine interaction domain containing 1)
- PINK1 (PTEN induced kinase 1)
- PPARA (peroxisome proliferator activated receptor alpha)
- PPP2CA (protein phosphatase 2 catalytic subunit alpha)
- PRKAA1 (protein kinase AMP-activated catalytic subunit alpha 1)
- PRKAA2 (protein kinase AMP-activated catalytic subunit alpha 2)
- PRKACA (protein kinase cAMP-activated catalytic subunit alpha)
- PRKAG1 (protein kinase AMP-activated non-catalytic subunit gamma 1)
- PRKAG2 (protein kinase AMP-activated non-catalytic subunit gamma 2)
- PRKAG3 (protein kinase AMP-activated non-catalytic subunit gamma 3)
- PRKN (parkin RBR E3 ubiquitin protein ligase)
- PRXL2C (peroxiredoxin like 2C)
- PSEN1 (presenilin 1)
- RD3 (RD3 regulator of GUCY2D)
- RPTOR (regulatory associated protein of MTOR complex 1)
- SIRT6 (sirtuin 6)
- SLC2A6 (solute carrier family 2 member 6)
- SLC4A4 (solute carrier family 4 member 4)
- SPHK2 (sphingosine kinase 2)
- SRC (SRC proto-oncogene, non-receptor tyrosine kinase)
- STAT3 (signal transducer and activator of transcription 3)
- STING1 (stimulator of interferon response cGAMP interactor 1)
- TAFAZZIN (tafazzin, phospholipid-lysophospholipid transacylase)
- TIGAR (TP53 induced glycolysis regulatory phosphatase)
- TMSB4X (thymosin beta 4 X-linked)
- TP53 (tumor protein p53)
- TREM2 (triggering receptor expressed on myeloid cells 2)
- TRIM63 (tripartite motif containing 63)
- TSPO (translocator protein)
- UCHL1 (ubiquitin C-terminal hydrolase L1)
- VCP (valosin containing protein)
- ZBTB20 (zinc finger and BTB domain containing 20)
- ZBTB7A (zinc finger and BTB domain containing 7A)

Identifier: GO:1900542
Synonyms: regulation of purine nucleotide metabolism
Parent terms: is a regulation of nucleotide metabolic process
Regulates: regulates purine nucleotide metabolic process
Child terms with annotated genes: regulation of purine nucleotide catabolic process (52); regulation of purine nucleotide biosynthetic process (26); negative regulation of purine nucleotide metabolic process (26); positive regulation of purine nucleotide metabolic process (43); regulation of NADP metabolic process (9); regulation of NAD metabolic process (2); regulation of ATP metabolic process (78)
